Structure: primary gonial cell
Species: Drosophila melanogaster
Database: Alliance of Genome Resources curated wild-type expression
Description: Daughter of a male germline stem cell. Unlike its sister, which will remain a stem cell, the primary gonial cell is displaced laterally from the hub cells, where it becomes enclosed by two 'cyst cells'. Morphology is much like its stem cell sister.
Identifier: FBbt:00004934
Synonyms: gonialblast; primary spermatogonial cell
Parent terms: is a spermatogonium

Genes expressed here (17):
- AGO3 (Argonaute 3): (adult stage, immunohistochemistry) PMID:20980675
- apt (apontic): (adult stage, in situ reporter) PMID:26993259; (adult stage, immunohistochemistry) PMID:26993259
- aub (aubergine): (adult stage, immunohistochemistry) PMID:20980675; (adult stage, immunohistochemistry) PMID:17872506
- Dad (Daughters against dpp): (spermatogenesis, in situ reporter) PMID:14973292
- dlg1 (discs large 1): (spermatogenesis, immunohistochemistry) PMID:1651169; (adult stage, immunohistochemistry) PMID:1651169
- E(z) (Enhancer of zeste): (adult stage, immunohistochemistry) PMID:21610025
- gskt (gasket): (spermatogenesis, immunohistochemistry) PMID:17179138; (adult stage, immunohistochemistry) PMID:17179138
- how (held out wings): (adult stage, immunohistochemistry) PMID:20362539
- Hsp60C (Heat shock protein 60C): (adult stage, RNA in situ) PMID:16385159
- Marf (Mitochondrial assembly regulatory factor): (spermatogenesis, RNA in situ) PMID:12128227; (adult stage, RNA in situ) PMID:12128227
- MBD-like (Methyl-CpG binding domain protein-like): (adult stage, immunohistochemistry) PMID:12068919
- N (Notch): (adult stage, immunohistochemistry) PMID:23827710; (spermatogenesis, immunohistochemistry) PMID:23827710
- neb (nebbish): (adult stage, northern) PMID:9396743; (spermatogenesis, northern) PMID:9396743
- Pc (Polycomb): (spermatogenesis, in situ reporter)
- Rab11 (Rab11): (adult stage, immunohistochemistry) PMID:18640060
- Smn (survival motor neuron): (adult stage, immunohistochemistry) PMID:21490958
- zfh1 (Zn finger homeodomain 1): (adult stage, immunohistochemistry) PMID:24675960; (spermatogenesis, immunohistochemistry) PMID:24675960
